Organism: Gallus gallus
Source: Gene Ontology annotations
Aspect: molecular function
Evidence codes: IEA electronic annotation

Genes annotated directly (2):
- FEN1: enables, IEA
- EXO1 (exonuclease 1): enables, IEA

Further genes annotated to more specific terms (5):
- DNA2 (DNA replication helicase/nuclease 2)
- FAN1 (FANCD2/FANCI-associated nuclease 1)
- GEN1
- LOC424727
- MGME1 (mitochondrial genome maintenance exonuclease 1)

GO term: flap endonuclease activity
Catalysis of the cleavage of a flap structure in DNA, but not other DNA structures; processes the ends of Okazaki fragments in lagging strand DNA synthesis.
Identifier: GO:0048256
Parent terms: is a DNA endonuclease activity; is a hydrolase activity, acting on ester bonds
Child terms with annotated genes: 5'-flap endonuclease activity (7)
